Organism: Homo sapiens
Source: GTRD 20.06 (part 1 of 6)
Method: at least one ChIP-seq meta-cluster of the factor in the promoter, -1000 to +100 bp from the transcription start site

Bound genes (16779):
AAAS, AACS, AAGAB, AAK1, AAMDC, AAMP, AANAT, AAR2, AARD, AARS1, AARS2, AARSD1, AASDH, AASDHPPT, AATBC, AATF, ABCA1, ABCA10, ABCA11P, ABCA13, ABCA15P, ABCA17P, ABCA2, ABCA3, ABCA4,
ABCA5, ABCA6, ABCA7, ABCA8, ABCB10, ABCB7, ABCB9, ABCC1, ABCC10, ABCC3, ABCC5, ABCC5-AS1, ABCD1, ABCD1P2, ABCD2, ABCD3, ABCD4, ABCE1, ABCF1, ABCF2, ABCF3, ABCG4, ABCG5, ABCG8, ABHD1,
ABHD12, ABHD13, ABHD14A, ABHD14A-ACY1, ABHD14B, ABHD16A, ABHD16B, ABHD17B, ABHD18, ABHD2, ABHD3, ABHD4, ABHD5, ABHD6, ABHD8, ABI1, ABI2, ABI3, ABI3BP, ABITRAM, ABL1, ABL2, ABR, ABRACL, ABRAXAS1,
ABRAXAS2, ABT1, ABTB1, ABTB2, AC000035.1, AC002091.1, AC002310.2, AC002310.4, AC002368.1, AC002456.1, AC002470.1, AC003092.1, AC003685.1, AC003986.3, AC003988.1, AC003991.1, AC004052.1, AC004053.1, AC004069.1, AC004148.1, AC004156.1, AC004160.2, AC004492.1, AC004528.2, AC004706.1,
AC004771.3, AC004771.4, AC004803.1, AC004817.3, AC004825.2, AC004839.2, AC004895.1, AC004908.2, AC004917.1, AC005014.2, AC005280.1, AC005324.5, AC005332.1, AC005332.4, AC005342.1, AC005381.1, AC005383.1, AC005523.1, AC005540.1, AC005544.1, AC005606.2, AC005614.1, AC005618.1, AC005625.1, AC005632.3,
AC005696.1, AC005703.1, AC005753.1, AC005912.2, AC005920.4, AC005972.1, AC005972.3, AC006026.3, AC006065.3, AC006065.4, AC006111.1, AC006116.10, AC006116.6, AC006116.9, AC006159.1, AC006238.1, AC006483.2, AC006487.2, AC006547.3, AC006566.1, AC006581.1, AC006946.3, AC006987.3, AC007029.1, AC007099.2,
AC007193.2, AC007272.1, AC007292.2, AC007314.1, AC007333.1, AC007389.5, AC007463.1, AC007491.1, AC007513.1, AC007529.2, AC007566.1, AC007663.3, AC007686.3, AC007780.1, AC007786.3, AC007834.1, AC007879.3, AC007879.4, AC007881.2, AC007881.3, AC007907.1, AC007923.4, AC007950.2, AC007952.6, AC007991.3,
AC008063.2, AC008073.1, AC008083.3, AC008250.2, AC008280.3, AC008406.2, AC008406.3, AC008438.2, AC008440.3, AC008443.4, AC008572.1, AC008601.1, AC008608.2, AC008622.2, AC008632.1, AC008667.3, AC008667.4, AC008676.1, AC008686.1, AC008735.2, AC008738.1, AC008738.3, AC008738.5, AC008750.5, AC008764.6,
AC008764.7, AC008805.2, AC008840.1, AC008875.1, AC008883.2, AC008894.1, AC008897.2, AC008897.3, AC008914.1, AC008966.2, AC008982.2, AC008991.1, AC009061.1, AC009065.5, AC009086.2, AC009088.3, AC009093.2, AC009093.4, AC009093.6, AC009097.2, AC009126.1, AC009127.1, AC009133.2, AC009133.4, AC009163.7,
AC009166.1, AC009229.3, AC009309.1, AC009403.2, AC009464.1, AC009495.3, AC009509.2, AC009511.2, AC009522.1, AC009630.2, AC009686.1, AC009686.2, AC009779.5, AC009803.2, AC009806.1, AC009812.1, AC009961.1, AC010198.1, AC010205.1, AC010271.2, AC010319.3, AC010325.2, AC010327.5, AC010333.3, AC010335.1,
AC010336.1, AC010451.2, AC010486.1, AC010487.3, AC010504.1, AC010551.3, AC010654.1, AC010735.2, AC010761.1, AC010761.2, AC010761.5, AC010761.6, AC010834.3, AC010883.1, AC010894.3, AC011257.1, AC011396.3, AC011445.2, AC011450.1, AC011455.1, AC011462.2, AC011466.1, AC011468.5, AC011481.1, AC011491.3,
AC011498.1, AC011498.3, AC011516.1, AC011524.1, AC011601.1, AC011632.1, AC011753.2, AC011773.2, AC011815.1, AC011815.2, AC011891.2, AC012181.1, AC012181.2, AC012213.4, AC012306.2, AC012313.7, AC012313.9, AC012358.3, AC012366.1, AC012485.1, AC012501.2, AC012508.1, AC012508.2, AC012615.1, AC013394.1,
AC013403.2, AC013553.3, AC013565.3, AC015795.1, AC015802.3, AC015802.4, AC015819.2, AC015845.2, AC015849.2, AC015849.3, AC015853.2, AC015871.4, AC015912.1, AC016027.1, AC016257.1, AC016405.1, AC016405.2, AC016586.1, AC016700.3, AC016737.2, AC016738.1, AC016773.1, AC016831.1, AC016876.3, AC017053.1,
AC017076.1, AC017100.1, AC017104.3, AC017116.1, AC018445.1, AC018553.2, AC018648.1, AC018653.1, AC018761.2, AC018761.3, AC018861.2, AC018926.2, AC019103.1, AC019193.3, AC019209.2, AC019209.3, AC019254.1, AC019349.1, AC020656.1, AC020765.2, AC020905.1, AC020908.1, AC020922.4, AC020978.1, AC020978.4,
AC020978.5, AC021016.3, AC021087.4, AC021594.1, AC021678.2, AC022007.1, AC022034.4, AC022098.2, AC022113.1, AC022146.2, AC022154.1, AC022182.1, AC022188.1, AC022364.1, AC022509.4, AC022558.1, AC022762.2, AC022778.1, AC022784.3, AC022784.6, AC022874.1, AC022916.1, AC023034.1, AC023078.1, AC023137.1,
AC023389.1, AC023825.2, AC023906.3, AC024267.3, AC024267.6, AC024610.2, AC024651.2, AC025031.4, AC025048.1, AC025162.2, AC025165.4, AC025176.1, AC025280.1, AC025283.2, AC025287.2, AC025423.1, AC025423.4, AC025437.3, AC025437.4, AC025465.3, AC025465.4, AC025766.1, AC026191.1, AC026202.2, AC026202.3,
AC026458.2, AC026470.3, AC026691.1, AC026726.1, AC026741.1, AC026770.1, AC026803.2, AC026950.2, AC027031.2, AC027097.2, AC027277.2, AC027281.1, AC027290.1, AC027307.3, AC027373.1, AC027601.3, AC027601.4, AC027644.3, AC027682.4, AC027682.5, AC027779.1, AC027808.2, AC034102.3, AC034102.6, AC034198.2,
AC040170.1, AC040963.1, AC044802.2, AC044849.1, AC048341.2, AC051619.6, AC051619.8, AC053503.5, AC061975.1, AC062015.1, AC064801.1, AC064805.1, AC064807.3, AC064834.1, AC064836.3, AC067750.1, AC067930.1, AC067930.3, AC068189.1, AC068205.2, AC068389.2, AC068418.1, AC068473.5, AC068492.1, AC068580.1,
AC068594.1, AC068724.1, AC068768.1, AC068790.9, AC068987.2, AC069120.1, AC069148.1, AC069185.1, AC069209.1, AC069213.1, AC072062.1, AC073046.1, AC073263.2, AC073283.2, AC073314.1, AC073342.2, AC073389.1, AC073508.3, AC073896.4, AC073896.5, AC074029.3, AC074044.1, AC074050.3, AC074183.1, AC074286.1,
AC074327.1, AC074344.2, AC076968.1, AC078802.1, AC078846.1, AC078850.2, AC078880.4, AC079031.2, AC079171.1, AC079248.1, AC079305.1, AC079305.3, AC079610.1, AC079790.1, AC080013.5, AC080129.1, AC083843.2, AC083880.1, AC083900.1, AC084018.1, AC084018.2, AC084030.1, AC084082.1, AC084125.1, AC084125.3,
AC084346.1, AC084398.2, AC084864.1, AC084871.1, AC087190.2, AC087239.1, AC087257.1, AC087276.2, AC087280.2, AC087292.1, AC087362.2, AC087388.1, AC087392.5, AC087501.1, AC087521.3, AC087612.1, AC087623.1, AC087623.3, AC087752.3, AC087854.1, AC087885.1, AC090115.1, AC090164.2, AC090358.1, AC090502.2,
AC090506.1, AC090607.5, AC090617.3, AC090679.2, AC090772.1, AC090844.2, AC090948.1, AC090983.1, AC091212.1, AC091271.1, AC091564.2, AC091564.6, AC091588.2, AC091730.1, AC091820.2, AC091885.2, AC092068.1, AC092069.1, AC092120.1, AC092143.2, AC092265.1, AC092295.1, AC092368.3, AC092431.1, AC092468.1,
AC092535.4, AC092669.1, AC092673.1, AC092674.1, AC092720.1, AC092746.1, AC092807.1, AC092807.3, AC092839.2, AC092944.1, AC093152.1, AC093249.2, AC093484.2, AC093503.1, AC093503.2, AC093512.1, AC093620.1, AC093627.3, AC093677.2, AC093702.1, AC093763.1, AC093843.1, AC093904.1, AC096637.1, AC096649.1,
AC096736.1, AC096920.1, AC097358.2, AC097372.1, AC097532.2, AC098614.1, AC098850.2, AC098934.4, AC099066.1, AC099343.2, AC099508.1, AC099509.2, AC099524.1, AC099541.1, AC099567.1, AC099681.2, AC100778.3, AC100791.1, AC100793.2, AC100827.3, AC100835.1, AC100861.2, AC100872.2, AC103563.2, AC103724.3,
AC103740.2, AC103855.3, AC103925.1, AC103952.1, AC104063.1, AC104123.1, AC104135.1, AC104187.1, AC104564.3, AC104564.4, AC104640.1, AC104662.2, AC104695.4, AC104777.1, AC104785.1, AC104793.1, AC104794.2, AC104794.5, AC104836.1, AC104985.1, AC105105.1, AC105137.2, AC105275.1, AC105290.1, AC105390.1,
AC105450.1, AC106028.2, AC106037.3, AC106712.1, AC106795.3, AC106874.1, AC107074.1, AC107220.1, AC107980.1, AC108134.2, AC108134.3, AC108156.1, AC108449.1, AC108863.2, AC109462.1, AC110285.5, AC110285.6, AC110769.1, AC110769.2, AC111149.2, AC111170.1, AC112219.2, AC112907.3, AC113355.1, AC114271.1,
AC114488.3, AC114489.1, AC114730.1, AC114803.1, AC114956.1, AC114956.3, AC116003.3, AC116025.2, AC116036.2, AC116348.3, AC116351.2, AC117383.1, AC117386.2, AC117394.2, AC118553.1, AC118555.1, AC119396.1, AC120024.1, AC120498.2, AC120498.9, AC121338.1, AC121338.2, AC122688.2, AC123595.2, AC123912.2,
AC124067.1, AC124067.2, AC124067.4, AC124276.1, AC124283.1, AC125257.1, AC125494.1, AC126696.1, AC127002.2, AC127024.2, AC127459.1, AC127522.1, AC128709.1, AC129492.2, AC130343.2, AC132216.1, AC132872.1, AC132872.2, AC133550.3, AC133961.1, AC134043.2, AC134312.3, AC134312.6, AC134349.1, AC134682.1,
AC134772.1, AC135048.2, AC135048.3, AC135050.3, AC135050.5, AC135166.1, AC135178.4, AC135371.1, AC135507.1, AC135782.3, AC136475.5, AC136475.7, AC137579.2, AC137630.2, AC137630.3, AC138028.5, AC138123.1, AC138207.4, AC138331.1, AC138466.1, AC139100.1, AC139149.1, AC139530.1, AC140118.1, AC142472.1,
AC144450.1, AC144521.1, AC145124.1, AC145207.2, AC145285.3, AC145285.6, AC209154.1, AC211476.2, AC233992.1, AC233992.3, AC242426.2, AC242426.3, AC243547.2, AC243571.2, AC243585.2, AC243829.1, AC243960.1, AC243965.2, AC244034.2, AC244517.11, AC244517.7, AC245014.3, AC245052.1, AC245140.2, AC246785.3,
AC247036.1, AC254629.1, ACAA1, ACAA2, ACACA, ACAD10, ACAD11, ACAD8, ACAD9, ACADL, ACADM, ACADS, ACADSB, ACADVL, ACAP2, ACAP3, ACAT1, ACAT2, ACBD3, ACBD4, ACBD5, ACBD7, ACCS, ACD, ACIN1,
ACKR2, ACKR3, ACLY, ACMSD, ACO1, ACO2, ACOT13, ACOT2, ACOT7, ACOT8, ACOX1, ACOX2, ACOX3, ACOXL-AS1, ACP2, ACP3, ACP6, ACSF3, ACSL1, ACSL3, ACSL4, ACSL5, ACSM3, ACSS1, ACSS2,
ACSS3, ACTA2, ACTB, ACTBL2, ACTG1, ACTG1P25, ACTL6A, ACTMAP, ACTN1, ACTN1-DT, ACTN2, ACTN3, ACTN4, ACTR10, ACTR2, ACTR3, ACTR3B, ACTR3BP2, ACTR5, ACTR6, ACTR8, ACTRT3, ACVR1, ACVR1B, ACVR1C,
ACVRL1, ACY1, ACYP1, ACYP2, AD000671.3, ADA, ADA2, ADAD1, ADAD2, ADAM10, ADAM11, ADAM15, ADAM17, ADAM22, ADAM28, ADAM32, ADAM9, ADAMDEC1, ADAMTS1, ADAMTS10, ADAMTS12, ADAMTS15, ADAMTS17, ADAMTS2, ADAMTS3,
ADAMTS5, ADAMTS6, ADAMTS7P4, ADAMTSL1, ADAMTSL3, ADAMTSL4, ADAMTSL5, ADAP1, ADAP2, ADAR, ADARB1, ADAT1, ADAT2, ADAT3, ADCK1, ADCK5, ADCY10P1, ADCY2, ADCY4, ADCY7, ADCY9, ADD1, ADD2, ADD3, ADD3-AS1,
ADGRA3, ADGRB2, ADGRB3, ADGRD1, ADGRE3, ADGRE5, ADGRF1, ADGRF3, ADGRF4, ADGRG1, ADGRG3, ADGRG5, ADGRG6, ADGRL1, ADGRL1-AS1, ADGRL2, ADGRL3, ADGRV1, ADH1C, ADH5, ADHFE1, ADIPOR1, ADISSP, ADK, ADM,
ADM5, ADNP, ADORA1, ADORA2A, ADORA2A-AS1, ADORA3, ADPGK, ADPGK-AS1, ADPRH, ADPRHL1, ADPRM, ADPRS, ADRM1, ADSL, ADSS1, ADSS2, ADTRP, AEN, AF111167.1, AF111169.1, AF111169.3, AF121898.1, AF124730.1, AF127936.1, AF129075.2,
AF129408.1, AF131215.7, AF131216.4, AF213884.3, AFAP1, AFAP1L1, AFAP1L2, AFF1, AFF2, AFF3, AFF4, AFF4-DT, AFG1L, AFG2A, AFG2B, AFG3L2, AFMID, AFTPH, AGA, AGAP2, AGAP3, AGBL2, AGBL3, AGBL5, AGBL5-AS1,
AGER, AGFG1, AGFG2, AGGF1, AGGF1P8, AGK, AGK-DT, AGMO, AGO1, AGO2, AGO3, AGO4, AGPAT1, AGPAT2, AGPAT3, AGPAT4, AGPAT5, AGPS, AGPS-DT, AGR2, AGRN, AGT, AGTPBP1, AGTR1, AGXT2,
AHCTF1, AHCY, AHCYL1, AHCYL2, AHCYP4, AHI1, AHI1-DT, AHNAK, AHRR, AHSA1, AHSA2P, AHSG, AIDA, AIF1, AIFM2, AIG1, AIM2, AIMP1, AIMP2, AIPL1, AIRIM, AJ003147.2, AJ009632.2, AJ011931.1, AJUBA,
AK2, AK3, AK4, AK5, AK6, AK9, AKAP1, AKAP1-DT, AKAP10, AKAP11, AKAP12, AKAP13, AKAP17A, AKAP19, AKAP2, AKAP3, AKAP6, AKAP7, AKAP8, AKAP8L, AKAP9, AKIRIN1, AKIRIN2, AKNA, AKNAD1,
AKR1A1, AKR1B1, AKR1E2, AKR7A2, AKT1, AKT1S1, AKT2, AKT3, AKTIP, AL008628.1, AL008718.2, AL008721.1, AL008721.2, AL020996.1, AL020997.2, AL021878.2, AL022313.4, AL022322.2, AL022323.5, AL022324.3, AL022328.1, AL022328.3, AL023806.1, AL023881.1, AL024474.2,
AL031274.1, AL031432.3, AL031665.2, AL031667.3, AL031668.1, AL031733.2, AL031985.3, AL034349.1, AL034374.1, AL034428.1, AL034548.1, AL035404.2, AL035415.1, AL035420.3, AL035701.1, AL049597.2, AL049780.2, AL049796.1, AL049874.3, AL078612.1, AL080276.2, AL109614.1, AL109945.1, AL110505.1, AL117190.2,
AL117332.1, AL118558.3, AL121578.3, AL121672.1, AL121672.3, AL121761.1, AL121829.2, AL121845.4, AL121892.1, AL121944.1, AL121985.1, AL121987.1, AL132640.3, AL132712.1, AL132857.1, AL133240.1, AL133260.2, AL133343.1, AL133346.1, AL133551.1, AL135818.1, AL135905.1, AL135923.1, AL135960.1, AL136131.3,
AL136298.1, AL136301.1, AL136376.1, AL136982.7, AL137009.1, AL137127.1, AL137244.1, AL137784.2, AL137798.1, AL137802.2, AL137856.1, AL138686.1, AL138760.1, AL138762.1, AL138831.1, AL138899.1, AL138966.2, AL138995.1, AL139035.1, AL139161.1, AL139193.1, AL139237.1, AL139288.1, AL139384.2, AL139412.1,
AL139420.2, AL157371.1, AL157392.3, AL157786.1, AL157813.1, AL157871.5, AL157888.1, AL158032.2, AL158071.4, AL158147.1, AL158152.2, AL158211.2, AL158211.3, AL158832.1, AL158835.2, AL160004.1, AL160291.1, AL160408.2, AL160408.3, AL160408.5, AL160411.1, AL161638.2, AL161640.1, AL161668.1, AL161729.2,
AL161756.1, AL161908.2, AL161937.1, AL162151.1, AL162171.1, AL162258.2, AL162384.1, AL162386.2, AL162591.2, AL162595.2, AL162727.1, AL352977.2, AL352984.1, AL353593.1, AL353651.1, AL353708.1, AL353708.3, AL353771.1, AL353801.1, AL353801.3, AL353803.4, AL354892.1, AL354919.2, AL354977.2, AL355001.2,
AL355075.3, AL355076.2, AL355306.2, AL355314.1, AL355483.1, AL355802.3, AL355994.3, AL356017.1, AL356019.1, AL356361.2, AL356441.1, AL356481.2, AL356488.2, AL356489.1, AL357033.3, AL357054.4, AL357314.1, AL357673.2, AL358075.1, AL358613.2, AL358790.1, AL358933.1, AL359182.1, AL359258.2, AL359710.1,
AL359711.2, AL359851.1, AL359878.1, AL359915.1, AL359918.2, AL359979.1, AL360012.1, AL360093.1, AL360169.1, AL360268.1, AL365295.1, AL365356.4, AL365436.2, AL390066.1, AL391069.3, AL391095.3, AL391262.1, AL391704.1, AL391704.2, AL391834.2, AL392046.1, AL392172.1, AL442067.2, AL442071.1, AL442128.2,
AL445193.2, AL445248.1, AL445490.1, AL445685.1, AL445933.2, AL449266.1, AL450344.3, AL450468.1, AL450468.2, AL450990.1, AL451081.1, AL451085.1, AL451137.2, AL512306.3, AL512444.1, AL512488.1, AL512506.1, AL512625.2, AL513122.2, AL513211.1, AL513314.1, AL513314.2, AL513320.1, AL513523.4, AL583722.2,
AL583722.3, AL589863.1, AL589990.1, AL590133.1, AL590408.1, AL590714.1, AL590787.1, AL591686.1, AL592166.1, AL592494.2, AL596094.1, AL603839.2, AL606468.1, AL606834.2, AL627171.1, AL645465.1, AL645608.1, AL645608.5, AL645939.4, AL645941.1, AL645941.3, AL662844.4, AL669970.2, AL672277.1, AL683813.1,
AL691403.2, AL691432.2, AL691482.3, AL691515.2, AL713866.1, AL732314.6, AL928654.2, AL929472.3, ALAD, ALAS1, ALCAM, ALDH1A2, ALDH1B1, ALDH1L1, ALDH1L2, ALDH2, ALDH3A2, ALDH3B1, ALDH3B2, ALDH4A1, ALDH6A1, ALDH9A1, ALDOA, ALDOC, ALG1,
ALG10, ALG10B, ALG12, ALG14, ALG1L9P, ALG2, ALG3, ALG5, ALG8, ALG9, ALKAL1, ALKBH1, ALKBH2, ALKBH3, ALKBH3-AS1, ALKBH4, ALKBH5, ALKBH6, ALKBH7, ALKBH8, ALMS1, ALOX12B, ALOX5AP, ALOXE3, ALPK2,
ALPK2-AS1, ALPL, ALS2, ALS2CL, ALX4, ALYREF, AMACR, AMANZI, AMBRA1, AMD1, AMDHD1, AMDHD2, AMER1, AMFR, AMIGO2, AMIGO3, AMMECR1, AMMECR1L, AMN, AMN1, AMN1-AS1, AMOTL1, AMOTL2, AMPD2, AMPD3,
AMPH, AMT, AMZ1, AMZ2, AMZ2P1, ANAPC10, ANAPC11, ANAPC13, ANAPC15, ANAPC16, ANAPC2, ANAPC4, ANAPC5, ANAPC7, ANG, ANGEL1, ANGEL2, ANGPTL4, ANK1, ANK2, ANK3, ANKAR, ANKFN1, ANKFY1, ANKHD1,
ANKHD1-DT, ANKHD1-EIF4EBP3, ANKIB1, ANKLE1, ANKLE2, ANKMY1, ANKMY2, ANKRA2, ANKRD1, ANKRD10, ANKRD11, ANKRD11-AS2, ANKRD12, ANKRD13A, ANKRD13B, ANKRD13C, ANKRD13C-DT, ANKRD13D, ANKRD16, ANKRD17, ANKRD17-DT, ANKRD18B, ANKRD2, ANKRD20A11P, ANKRD20A5P,
ANKRD22, ANKRD23, ANKRD24, ANKRD26, ANKRD31, ANKRD33, ANKRD34A, ANKRD34C-AS1, ANKRD36, ANKRD36B, ANKRD37, ANKRD39, ANKRD40, ANKRD40CL, ANKRD42, ANKRD42-DT, ANKRD44-IT1, ANKRD46, ANKRD49, ANKRD53, ANKRD54, ANKRD55, ANKRD55-AS1, ANKRD6, ANKRD62,
ANKRD63, ANKRD66, ANKRD9, ANKS1A, ANKS1B, ANKS3, ANKS4B, ANKS6, ANKZF1, ANLN, ANO10, ANO6, ANO7, ANO8, ANP32B, ANP32E, ANPEP, ANTKMT, ANTXR1, ANTXR2, ANXA11, ANXA13, ANXA2, ANXA2R, ANXA2R-AS1,
ANXA3, ANXA4, ANXA5, ANXA6, AOAH, AOC1, AOC3, AOPEP, AOX1, AOX2P, AP000347.2, AP000350.5, AP000424.2, AP000547.3, AP000640.1, AP000688.3, AP000753.1, AP000769.2, AP000781.1, AP000786.1, AP000808.1, AP000855.1, AP000879.2, AP000892.1, AP000894.4,
AP000936.1, AP000944.1, AP001046.1, AP001062.2, AP001099.1, AP001107.3, AP001107.5, AP001160.2, AP001160.3, AP001178.1, AP001180.2, AP001189.4, AP001189.5, AP001267.1, AP001267.2, AP001269.4, AP001360.1, AP001363.2, AP001412.1, AP001432.1, AP001437.1, AP001496.1, AP001604.1, AP001625.2, AP001775.2,
AP002478.2, AP002761.4, AP002892.2, AP003031.1, AP003064.2, AP003068.1, AP003068.3, AP003071.3, AP003119.1, AP003119.3, AP003121.1, AP003174.1, AP003400.1, AP003419.2, AP003419.3, AP003469.3, AP003472.2, AP003550.1, AP003555.1, AP003900.1, AP004609.1, AP004609.3, AP005121.2, AP005131.2, AP005137.2,
AP005264.1, AP005264.4, AP005329.3, AP005432.1, AP005482.2, AP006287.2, AP006621.1, AP006621.4, AP1B1, AP1G1, AP1G2, AP1M1, AP1S1, AP1S2, AP2A1, AP2A2, AP2B1, AP2M1, AP2S1, AP3B1, AP3D1, AP3M1, AP3M2, AP3S1, AP3S2,
AP4B1, AP4E1, AP4M1, AP4S1, AP5M1, AP5Z1, APBA1, APBA2, APBA3, APBB1, APBB1IP, APBB2, APBB3, APC, APC2, APCDD1L-DT, APEH, APELA, APEX1, APH1A, APH1B, API5, APLF, APLP2, APMAP,
APOA2, APOA5, APOBEC3A, APOBEC3B, APOBEC3G, APOBEC3H, APOBR, APOC2, APOE, APOF, APOL2, APOL3, APOL6, APOLD1, APOM, APOO, APOOL, APP, APPBP2, APPL1, APPL2, APRT, APTR, APTX, AQP1,
AQP4, AQP4-AS1, AQR, ARAP1, ARAP2, ARAP2-AS1, ARAP3, ARB2A, ARCN1, AREL1, ARF1, ARF3, ARF4, ARFGAP1, ARFGAP2, ARFIP1, ARFIP2, ARFRP1, ARG2, ARHGAP1, ARHGAP11B-DT, ARHGAP12, ARHGAP15, ARHGAP18, ARHGAP19,
ARHGAP19-SLIT1, ARHGAP21, ARHGAP22, ARHGAP24, ARHGAP25, ARHGAP26, ARHGAP27, ARHGAP30, ARHGAP31, ARHGAP31-AS1, ARHGAP32, ARHGAP35, ARHGAP4, ARHGAP40, ARHGAP45, ARHGAP5, ARHGAP9, ARHGDIA, ARHGDIB, ARHGEF1, ARHGEF10, ARHGEF11, ARHGEF12, ARHGEF17, ARHGEF17-AS1,
ARHGEF18, ARHGEF2, ARHGEF2-AS2, ARHGEF26-AS1, ARHGEF28, ARHGEF3, ARHGEF37, ARHGEF38, ARHGEF39, ARHGEF7, ARID1A, ARID1B, ARID2, ARID3A, ARID3B, ARID4A, ARID4B, ARID5A, ARID5B, ARIH1, ARIH2, ARIH2OS, ARK2C, ARK2N, ARL1,
ARL14EP, ARL14EPL, ARL15, ARL16, ARL2, ARL2-SNX15, ARL2BP, ARL2BPP10, ARL2BPP6, ARL3, ARL4A, ARL5A, ARL5B, ARL5C, ARL6, ARL6IP1, ARL6IP4, ARL6IP5, ARL6IP6, ARL8A, ARL8B, ARLNC1, ARMC1, ARMC10, ARMC12,
ARMC5, ARMC6, ARMC7, ARMC8, ARMC9, ARMCX2, ARMCX5, ARMCX5-GPRASP2, ARMH1, ARMH3, ARMH4, ARNT, ARNT2, ARNT2-DT, ARPC1A, ARPC1B, ARPC2, ARPC3, ARPC4, ARPC4-TTLL3, ARPC5, ARPC5L, ARPP19, ARPP21, ARRB1,
ARRB2, ARRDC1, ARRDC1-AS1, ARRDC2, ARRDC3, ARRDC3-AS1, ARRDC4, ARSB, ARSD, ARSF, ARSG, ARSI, ARSK, ARSL, ART1, ARTN, ARV1, ASAH1, ASAP1, ASAP3, ASB1, ASB13, ASB16-AS1, ASB18, ASB2,
ASB6, ASB7, ASB8, ASB9, ASCC1, ASCC2, ASCC3, ASF1A, ASF1B, ASGR2, ASH1L, ASH2L, ASIC2, ASIC3, ASL, ASNSD1, ASNSP3, ASPA, ASPH, ASPHD1, ASPHD2, ASPM, ASPSCR1, ASS1, ASTILCS,
ASTN2, ASXL1, ASXL2, ASXL3, ATAD1, ATAD2, ATAD2B, ATAD3A, ATAD3B, ATAD5, ATAT1, ATF1, ATF2, ATF3, ATF4, ATF5, ATF6, ATF6-DT, ATF6B, ATF7, ATF7-NPFF, ATF7IP, ATF7IP2, ATG10, ATG101,
ATG12, ATG13, ATG16L1, ATG16L2, ATG4A, ATG4B, ATG4C, ATG4D, ATG5, ATG7, ATG9A, ATIC, ATL1, ATL2, ATL3, ATM, ATMIN, ATN1, ATOSA, ATOSB, ATOX1, ATP10A, ATP10B, ATP10D, ATP11B,
ATP13A1, ATP13A3, ATP13A4, ATP1A1, ATP1A1-AS1, ATP1A2, ATP1B1, ATP1B3, ATP2A1, ATP2A1-AS1, ATP2A2, ATP2B1, ATP5F1A, ATP5F1B, ATP5F1C, ATP5F1D, ATP5F1E, ATP5IF1, ATP5MC1, ATP5MC2, ATP5MC3, ATP5ME, ATP5MF, ATP5MF-PTCD1, ATP5MG,
ATP5MGP3, ATP5MJ, ATP5MK, ATP5PB, ATP5PF, ATP5PO, ATP6AP1, ATP6V0A1, ATP6V0A2, ATP6V0B, ATP6V0CP3, ATP6V0D1, ATP6V0D1-DT, ATP6V0D2, ATP6V0E1, ATP6V0E2, ATP6V0E2-AS1, ATP6V1A, ATP6V1B1, ATP6V1B2, ATP6V1C1, ATP6V1D, ATP6V1E2, ATP6V1G1P5, ATP6V1G2,
ATP6V1G2-DDX39B, ATP6V1H, ATP7A, ATP8A1, ATP8B1-AS1, ATP8B2, ATP8B3, ATP8B4, ATP9B, ATPAF1, ATPAF2, ATR, ATRAID, ATRN, ATXN10, ATXN1L, ATXN2L, ATXN3, ATXN7, ATXN7L1, ATXN7L3, ATXN7L3-AS1, ATXN7L3B, ATXN8OS, AUH,
AUNIP, AUP1, AURKA, AURKAIP1, AUTS2, AVIL, AVPI1, AVPR2, AXDND1, AXIN1, AXL, AZGP1P2, AZI2, AZIN1, AZIN2, AZU1, B2M, B3GALNT1, B3GALNT2, B3GALT4, B3GALT5-AS1, B3GALT6, B3GALT9, B3GAT1, B3GAT2,
B3GAT3, B3GLCT, B3GNT5, B3GNT6, B4GALNT1, B4GALT1, B4GALT1-AS1, B4GALT2, B4GALT3, B4GALT4, B4GALT6, B4GALT7, B4GAT1, B4GAT1-DT, B9D1, B9D2, BAALC, BABAM1, BABAM2, BACE2, BAD, BAG1, BAG3, BAG4, BAG5,
BAG6, BAHCC1, BAHD1, BAIAP2, BAIAP2-DT, BAIAP2L1, BAK1, BANF1, BANK1, BANP, BAP1, BARHL1, BARHL2, BARX1, BARX1-DT, BARX2, BASP1, BATF, BATF2, BATF3, BAX, BAZ1A-AS1, BAZ1B, BAZ2A, BAZ2B,
BBC3, BBIP1, BBIP1P1, BBOF1, BBOX1, BBOX1-AS1, BBS1, BBS10, BBS2, BBS4, BBS9, BBX, BCAM, BCAN-AS2, BCAP29, BCAP31, BCAR1, BCAR1P1, BCAR3, BCAS2, BCAS3, BCAS4, BCAT1, BCAT2, BCCIP,
BCDIN3D, BCDIN3D-AS1, BCKDHA, BCKDHB, BCKDK, BCL10, BCL11B, BCL2, BCL2A1, BCL2L1, BCL2L11, BCL2L12, BCL2L13, BCL2L2, BCL2L2-PABPN1, BCL3, BCL6, BCL7A, BCL7C, BCL9, BCL9L, BCLAF1, BCOR, BCORL1, BCR,
BCS1L, BDKRB1, BDNF-AS, BDP1, BECN1, BEGAIN, BEND3, BEND4, BEND5, BEND6, BEND7, BEST1, BEST3, BET1, BET1L, BFAR, BFSP1, BFSP2, BGLAP, BHLHE22, BHLHE22-AS1, BHLHE40, BHLHE40-AS1, BHLHE41, BHMT2,
BICD1-AS1, BICD2, BICDL1, BICRAL, BIN1, BIN2, BIN3, BIRC2, BIRC3, BIRC5, BIRC6, BISPR, BKGD, BLACAT1, BLCAP, BLID, BLK, BLM, BLMH, BLNK, BLOC1S1, BLOC1S2, BLOC1S3, BLOC1S4, BLOC1S5,
BLOC1S5-TXNDC5, BLOC1S6, BLTP3A, BLTP3B, BLTP3B-DT, BLVRB, BLZF1, BMAL1, BMAL2, BMAL2-AS1, BMF, BMI1, BMP1, BMP2K, BMP8A, BMP8B, BMPER, BMPR1A, BMPR1AP1, BMPR2, BMS1, BMS1P4, BMS1P4-AGAP5, BNC2, BNC2-AS1,
BNIP1, BNIP2, BNIP3L, BNIP3P26, BOC, BOD1, BOD1L1, BOLA1, BOLA3, BOLA3-DT, BOP1, BORA, BORCS5, BORCS7, BORCS8, BPGM, BPHL, BPI, BPIFB6, BPIFC, BPNT1, BPTF, BRAF, BRAP, BRAT1,
BRCA1, BRCA2, BRCC3, BRD1, BRD10, BRD2, BRD3, BRD3OS, BRD4, BRD7, BRD7P2, BRD8, BRD9, BRDT, BRF1, BRF2, BRI3, BRI3BP, BRICD5, BRINP2, BRINP3, BRINP3-DT, BRIP1, BRIX1, BRK1,
BRME1, BRMS1, BRMS1L, BROX, BRPF1, BRPF3, BRSK1, BRSK2, BRWD1, BRWD3, BSCL2, BSDC1, BSG, BSN, BSN-DT, BST2, BTAF1, BTBD1, BTBD10, BTBD17, BTBD19, BTBD3, BTBD8, BTD, BTF3,
BTF3L4, BTG1, BTG2, BTG2-DT, BTG4, BTK, BTN3A3, BTNL12P, BTNL9, BTRC, BUB1, BUB1B, BUB3, BUD13, BUD13-DT, BUD23, BUD31, BX284668.6, BX323046.1, BX539320.1, BYSL, BZW1, BZW1-AS1, BZW2, C10orf105,
C10orf55, C10orf67, C10orf88, C10orf95-AS1, C11orf21, C11orf24, C11orf58, C11orf68, C11orf71, C11orf86, C11orf87, C11orf91, C11orf98, C11orf98P1, C11orf98P3, C12orf43, C12orf56, C12orf57, C12orf60, C12orf74, C12orf75, C12orf76, C14orf119, C14orf93, C15orf40,
C15orf61, C15orf62, C16orf54, C16orf86, C16orf89, C16orf95, C16orf95-DT, C17orf100, C17orf113, C17orf114, C17orf75, C18orf32, C18orf54, C19orf12, C19orf25, C19orf38, C19orf44, C19orf47, C19orf53, C1D, C1GALT1C1, C1GALT1C1L, C1orf105, C1orf122, C1orf159,
C1orf162, C1orf167, C1orf174, C1orf21, C1orf210, C1orf216, C1orf220, C1orf226, C1orf35, C1orf50, C1orf52, C1orf56, C1orf74, C1QA, C1QBP, C1QTNF2, C1QTNF6, C1QTNF7, C1R, C1RL, C1RL-AS1, C2, C2-AS1, C20orf141, C20orf204,
C20orf96, C21orf58, C21orf91, C22orf39, C22orf46P, C2CD2L, C2CD3, C2CD4C, C2CD5, C2orf42, C2orf66, C2orf68, C2orf69P4, C2orf76, C2orf92, C3, C3AR1, C3orf38, C3orf49, C3orf52, C3orf62, C3orf80, C3orf86P, C4BPA, C4orf17,
C4orf33, C4orf36, C4orf46, C4orf51, C5AR1, C5AR2, C5orf22, C5orf24, C5orf34, C5orf47, C6, C6orf120, C6orf132, C6orf163, C6orf47, C6orf52, C6orf62, C6orf89, C7, C7orf25, C7orf57, C8G, C8orf33, C8orf34-AS1, C8orf44,
C8orf58, C8orf76, C8orf82, C9, C9orf40, C9orf43, C9orf72, C9orf78, C9orf85, CA11, CA13, CA14, CA2, CA5B, CA5BP1, CA8, CA9, CAAP1, CAB39, CAB39L, CABIN1, CABLES1, CABLES2, CABP1-DT, CABP4,
CABYR, CACNA1A, CACNA1B, CACNA1D, CACNA1I, CACNA2D1, CACNA2D4, CACNB2, CACNB3, CACNB4, CACNG2, CACNG7, CACTIN, CACUL1, CACYBP, CAD, CADM3, CADPS2, CAGE1, CALCB, CALCOCO1, CALCOCO2, CALCRL, CALD1, CALM1,
CALM2, CALM3, CALML4, CALML6, CALR, CALR3, CALU, CAMK1, CAMK2D, CAMK2G, CAMK2N1, CAMKMT, CAMLG, CAMP, CAMSAP2, CAMTA1, CAMTA2, CAND1, CANT1, CANX, CAP1, CAP1P2, CAPG, CAPN10, CAPN12,
CAPN14, CAPN2, CAPN5, CAPN7, CAPNS1, CAPRIN1, CAPRIN2, CAPS2, CAPZA1, CAPZA2, CARD10, CARD18, CARD19, CARD8, CARD8-AS1, CARD9, CARF, CARHSP1, CARHSP1-DT, CARMIL1, CARMIL2, CARNMT1, CARS1, CARS1P2, CARS2,
CASC11, CASC16, CASC2, CASC3, CASC9, CASD1, CASK, CASKIN1, CASKIN2, CASP10, CASP2, CASP3, CASP6, CASP8, CASP9, CASR, CASS4, CAST, CASTOR3P, CAT, CATIP, CATIP-AS1, CATSPER4, CATSPERD, CATSPERE,
CATSPERG, CBFA2T2, CBFA2T3, CBFB, CBLB, CBLL1, CBLN3, CBLN4, CBR1, CBR3-AS1, CBR4, CBX1, CBX3, CBX3P2, CBX5, CBX6, CBX8, CBY1, CC2D1A, CC2D1B, CC2D2A, CCAR1, CCAR2, CCBE1, CCDC102A,
CCDC106, CCDC107, CCDC112, CCDC12, CCDC121, CCDC124, CCDC125, CCDC126, CCDC127, CCDC13, CCDC134, CCDC137, CCDC138, CCDC142, CCDC146, CCDC15, CCDC150, CCDC157, CCDC159, CCDC162P, CCDC163, CCDC169, CCDC169-SOHLH2, CCDC170, CCDC171,
CCDC174, CCDC175, CCDC18, CCDC183, CCDC186, CCDC187, CCDC190, CCDC191, CCDC192, CCDC194, CCDC198, CCDC24, CCDC25, CCDC28A, CCDC28A-AS1, CCDC3, CCDC30, CCDC32, CCDC34, CCDC38, CCDC43, CCDC47, CCDC51, CCDC57, CCDC59,
CCDC6, CCDC61, CCDC69, CCDC7, CCDC71, CCDC77, CCDC82, CCDC85B, CCDC85C, CCDC86, CCDC86P2, CCDC87, CCDC88A, CCDC88B, CCDC88C, CCDC9, CCDC90B, CCDC91, CCDC92, CCDC92B, CCDC93, CCDC97, CCDC9B, CCER1, CCER2,
CCHCR1, CCIN, CCL18, CCL22, CCL24, CCL25, CCL26, CCL27, CCL28, CCL3, CCL3-AS1, CCL3L3, CCL4L2, CCL5, CCL8, CCM2, CCN1, CCN2, CCNA1, CCNA2, CCNB1, CCNB1IP1, CCNB2, CCNB3, CCNC,
CCND1, CCND2, CCND3, CCNDBP1, CCNE1, CCNE2, CCNF, CCNG1, CCNG2, CCNH, CCNI, CCNJ, CCNJL, CCNK, CCNL1, CCNL2, CCNT1, CCNY, CCNYL1, CCNYL2, CCP110, CCPG1, CCR1, CCR10, CCR2,
CCR7, CCS, CCSAP, CCSER2, CCT2, CCT3, CCT4, CCT5, CCT6A, CCT6B, CCT6P1, CCT7, CCT7P2, CCT8, CCZ1P1, CD101, CD101-AS1, CD109, CD109-AS1, CD151, CD160, CD163, CD164, CD19, CD1C,
CD1D, CD209, CD22, CD24, CD244, CD27-AS1, CD274, CD276, CD28, CD2AP, CD2BP2, CD300A, CD300LF, CD300LG, CD34, CD36, CD37, CD38, CD4, CD40, CD44, CD46, CD47, CD48, CD5,
CD52, CD53, CD55, CD59, CD63, CD68, CD72, CD74, CD79A, CD79B, CD80, CD83, CD84, CD86, CD8A, CD93, CDADC1, CDC123, CDC14A, CDC16, CDC20, CDC20-DT, CDC20B, CDC23, CDC25A,
CDC25B, CDC25C, CDC26, CDC34, CDC37L1, CDC37L1-DT, CDC40, CDC42, CDC42BPA, CDC42EP2, CDC42EP3, CDC42EP4, CDC42SE1, CDC42SE2, CDC45, CDC50A, CDC6, CDC7, CDC73, CDCA2, CDCA3, CDCA5, CDCA7L, CDCA8, CDCP2,
CDH13, CDH13-AS2, CDH15, CDH18, CDH19, CDH2, CDH23, CDH24, CDH26, CDH8, CDH8-AS1, CDHR1, CDHR2, CDHR3, CDIP1, CDIPT, CDIPTOSP, CDK1, CDK10, CDK11A, CDK11B, CDK12, CDK13, CDK14, CDK16,
CDK17, CDK18, CDK19, CDK2, CDK20, CDK2AP2, CDK4, CDK5, CDK5RAP1, CDK5RAP2, CDK5RAP3, CDK6, CDK7, CDKAL1, CDKL1, CDKL2, CDKL3, CDKN1A, CDKN1B, CDKN2AIP, CDKN2C, CDKN2D, CDKN3, CDON, CDONP1,
CDPF1, CDR2, CDR2-DT, CDS1, CDS2, CDT1, CDV3, CDYL, CDYL-AS1, CDYL2, CEACAM16-AS1, CEACAM19, CEACAM21, CEACAM4, CEACAM6, CEBPA, CEBPA-DT, CEBPD, CEBPZ, CEBPZOS, CELA2B, CELF1, CELSR1, CELSR3, CEMIP2

Factor: VDR (vitamin D receptor)
